Relations of Homo sapiens CD79B in curated interaction databases, through Pathway Commons

CD79B interacts with ABCA3 (IntAct/BioGRID) [PMID 28514442, 33961781]; ABHD17B (IntAct/BioGRID) [PMID 28514442, 33961781]; ACVR2B (IntAct/BioGRID) [PMID 28514442, 33961781]; ADCY3 (IntAct/BioGRID) [PMID 28514442, 33961781]; ALG2 (IntAct/BioGRID) [PMID 28514442]; ALG8 (IntAct/BioGRID) [PMID 28514442]; AP3M1 (IntAct/BioGRID) [PMID 28514442]; ARFGEF2 (IntAct/BioGRID) [PMID 28514442, 33961781]; ATG16L1 (BioGRID) [PMID 30196744]; ATL2 (IntAct/BioGRID) [PMID 28514442]; ATP13A2 (IntAct/BioGRID) [PMID 28514442, 33961781]; ATP2B2 (IntAct/BioGRID) [PMID 28514442, 33961781]; ATP8B2 (IntAct/BioGRID) [PMID 28514442, 33961781]; B3GNT2 (IntAct/BioGRID) [PMID 28514442, 33961781]; BIRC6 (BioGRID) [PMID 33961781]; BLK (BioGRID/HPRD) [PMID 1506682, 7592958]; C3orf52 (IntAct/BioGRID) [PMID 28514442, 33961781]; CD19 (BioGRID/HPRD) [PMID 9120258]; CD3E (HPRD) [PMID 7541024]; CD5 (HPRD) [PMID 7512031]; CD79A (BioGRID/HPRD) [PMID 1591006, 7516335, 7688784, 9531288, 10933390, 12886015]; CDC45 (BioGRID) [PMID 33961781]; COLEC12 (IntAct/BioGRID) [PMID 28514442, 33961781]; CXCR4 (IntAct/BioGRID) [PMID 28514442]; CYBA (BioGRID) [PMID 33961781].
CD79B interacts with CYBC1 (IntAct/BioGRID) [PMID 28514442, 33961781]; D2HGDH (IntAct/BioGRID) [PMID 28514442]; DIPK1A (IntAct/BioGRID) [PMID 28514442, 33961781]; DPY19L1 (IntAct/BioGRID) [PMID 28514442, 33961781]; DSE (IntAct/BioGRID) [PMID 28514442, 33961781]; DSTYK (IntAct/BioGRID) [PMID 28514442, 33961781]; E2F1 (BIND) [PMID 12808131]; ELAVL1 (BioGRID) [PMID 19322201]; ENTPD4 (IntAct/BioGRID) [PMID 28514442, 33961781]; ENTREP3 (IntAct/BioGRID) [PMID 28514442, 33961781]; ERBB2 (IntAct/BioGRID) [PMID 28514442, 33961781]; EXT1 (IntAct/BioGRID) [PMID 28514442]; EXTL3 (IntAct/BioGRID) [PMID 28514442, 33961781]; FAM20B (IntAct/BioGRID) [PMID 28514442, 33961781]; FAM8A1 (IntAct/BioGRID) [PMID 28514442, 33961781]; FGFR1 (IntAct/BioGRID) [PMID 28514442]; FYN (HPRD) [PMID 9531288]; GOLGA5 (IntAct/BioGRID) [PMID 28514442, 33961781]; GOLIM4 (IntAct/BioGRID) [PMID 28514442, 33961781]; GRAMD1A (IntAct/BioGRID) [PMID 28514442, 33961781]; HEATR6 (IntAct/BioGRID) [PMID 28514442, 33961781]; HELLS (IntAct/BioGRID) [PMID 28514442]; HUS1 (IntAct/BioGRID) [PMID 28514442, 33961781]; INTS4 (IntAct/BioGRID) [PMID 28514442, 33961781]; INTS5 (IntAct/BioGRID) [PMID 28514442, 33961781].
CD79B interacts with INTS7 (IntAct/BioGRID) [PMID 28514442, 33961781]; ITPRIP (IntAct/BioGRID) [PMID 28514442]; KIDINS220 (IntAct/BioGRID) [PMID 28514442, 33961781]; KIRREL1 (IntAct/BioGRID) [PMID 28514442, 33961781]; LCK (HPRD) [PMID 8077654]; LGR4 (IntAct/BioGRID) [PMID 28514442]; LTN1 (IntAct/BioGRID) [PMID 28514442, 33961781]; LYN (HPRD) [PMID 9531288]; MAN1B1 (IntAct/BioGRID) [PMID 28514442, 33961781]; MANEA (IntAct/BioGRID) [PMID 28514442, 33961781]; MAX (BIND) [PMID 12808131]; MELK (IntAct/BioGRID) [PMID 28514442, 33961781]; MFAP3 (IntAct/BioGRID) [PMID 28514442, 33961781]; MICU1 (IntAct/BioGRID) [PMID 28514442]; MTNAP1 (IntAct/BioGRID) [PMID 28514442, 33961781]; MYC (BIND) [PMID 12808131]; MYO19 (IntAct/BioGRID) [PMID 28514442, 33961781]; NF1 (IntAct/BioGRID) [PMID 28514442, 33961781]; NLRX1 (IntAct/BioGRID) [PMID 28514442, 33961781]; NUP188 (BioGRID) [PMID 33961781]; PARL (BioGRID) [PMID 33961781]; PDE3B (IntAct/BioGRID) [PMID 28514442, 33961781]; PI4KA (IntAct/BioGRID) [PMID 28514442]; PIGA (IntAct/BioGRID) [PMID 28514442, 33961781]; PLAA (IntAct/BioGRID) [PMID 28514442, 33961781].
CD79B interacts with PNPLA6 (IntAct/BioGRID) [PMID 28514442, 33961781]; POLE2 (IntAct/BioGRID) [PMID 28514442, 33961781]; POMK (IntAct/BioGRID) [PMID 28514442, 33961781]; PRKN (BioGRID) [PMID 35256949]; PTK2 (HPRD) [PMID 11389892]; PTPN6 (HPRD) [PMID 7539038]; PTPRC (BioGRID/HPRD) [PMID 7516335]; RABGAP1 (IntAct/BioGRID) [PMID 28514442, 33961781]; RIPK4 (IntAct/BioGRID) [PMID 28514442, 33961781]; RPTOR (IntAct/BioGRID) [PMID 28514442, 33961781]; RUFY1 (IntAct/BioGRID) [PMID 28514442, 33961781]; SGK3 (IntAct/BioGRID) [PMID 28514442, 33961781]; SGTA (IntAct/BioGRID) [PMID 25416956, 25910212]; SGTB (IntAct/BioGRID) [PMID 32296183]; SLC12A6 (IntAct/BioGRID) [PMID 28514442, 33961781]; SLC25A14 (IntAct/BioGRID) [PMID 28514442, 33961781]; SLC25A16 (IntAct/BioGRID) [PMID 28514442, 33961781]; SLC25A23 (IntAct/BioGRID) [PMID 28514442, 33961781]; SLC25A25 (IntAct/BioGRID) [PMID 28514442, 33961781]; SLC25A30 (IntAct/BioGRID) [PMID 28514442, 33961781]; SLC25A6 (IntAct/BioGRID) [PMID 28514442, 33961781]; SLC30A5 (IntAct/BioGRID) [PMID 28514442, 33961781]; SLC30A6 (BioGRID) [PMID 33961781]; SREBF2 (IntAct/BioGRID) [PMID 28514442, 33961781]; STAM (BioGRID) [PMID 17878339].
CD79B interacts with SYK (BioGRID/HPRD) [PMID 7500027, 7538118, 12453414]; TAF1 (BIND) [PMID 12808131]; TARBP1 (IntAct/BioGRID) [PMID 28514442]; TBRG4 (IntAct/BioGRID) [PMID 28514442, 33961781]; TIMM29 (IntAct/BioGRID) [PMID 28514442]; TMED7 (BioGRID) [PMID 33961781]; TMTC4 (IntAct/BioGRID) [PMID 28514442, 33961781]; TMUB2 (IntAct/BioGRID) [PMID 28514442, 33961781]; TRPM4 (IntAct/BioGRID) [PMID 28514442, 33961781]; TSC2 (IntAct/BioGRID) [PMID 28514442, 33961781]; TUBA1A (IntAct/BioGRID) [PMID 28514442, 33961781]; TUBA1C (BioGRID) [PMID 33961781]; TUBA4A (IntAct/BioGRID) [PMID 28514442, 33961781]; TUBB3 (IntAct/BioGRID) [PMID 28514442]; TUBGCP3 (IntAct/BioGRID) [PMID 28514442, 33961781]; UBE3C (BioGRID) [PMID 33961781]; VANGL2 (IntAct/BioGRID) [PMID 28514442, 33961781]; VPS50 (IntAct/BioGRID) [PMID 28514442, 33961781]; VPS51 (IntAct/BioGRID) [PMID 28514442, 33961781]; VPS52 (IntAct/BioGRID) [PMID 28514442, 33961781]; WDFY3 (IntAct/BioGRID) [PMID 28514442, 33961781]; XPR1 (IntAct/BioGRID) [PMID 28514442, 33961781]; ZAP70 (HPRD) [PMID 12393534]; ZRANB3 (IntAct/BioGRID) [PMID 28514442, 33961781].